Organism: Homo sapiens
Source: Harmonizome dataset TargetScan Predicted Conserved microRNA Targets
Set type: microRNA
Association: target gene-microRNA associations predicted using conserved miRNA seed sequences
Measurement: association by computational motif search

Genes (271):
FAR1, GALK2, ABCC10, TOB1, NDN, PTPRT, ENPEP, KIF2A, LCORL, JRKL, KCNG3, SCYL2, ARL8B, ZNF655, KNOP1, PDCD10, GSK3B, LCOR, PLP1, ZFC3H1, STRADA, RANBP9, H3-3B, ATP10B, CDC7,
TCF12, G3BP2, GTF2A2, CADPS, HDAC2, KLHDC10, BCLAF3, ZFR, KAT6A, CCNK, GRIN3A, GRIA4, UBE2L6, ZNF304, CSE1L, ILRUN, FAM117B, ATP11C, MTCL1, SOX6, HNRNPDL, NEXN, TMEM132E, EHD1, ISCA1,
HERC4, TMEM169, RNF138, PA2G4, NXPE3, EPB41L4B, VGLL4, TRERF1, SETD3, ZNF449, SLC23A2, DNAJA2, NFIX, KCTD21, STRN3, KDM7A, NONO, HTR1F, SPAST, KMT2D, THAP6, SYDE1, LRRTM2, ATG5, DDX23,
GDPD5, RIPOR2, JMY, TRAF5, SEMA3F, SP7, NDUFAF4, DUSP4, TTC28, SENP1, DCBLD2, ST8SIA2, SMARCC2, CDK5R2, ZMYM2, MDGA2, FMO2, ACVR2B, STIMATE, BCL9, DIS3, SLC24A4, TENT4A, DDHD1, RLF,
SHE, CNTN4, ENY2, HAPSTR1, WDR26, FBXO32, CDC73, HNRNPA1, MAP3K13, ZMYM3, RASGEF1A, SMIM12, RABL3, ABCC9, DKC1, PCDHGA9, IFFO1, PCDHGA3, PCDHGA11, PCDHGA12, PCDHGA2, PCDHGA8, PCDHGA10, PCDHGC3, PCDHGB3,
PCDHGC5, SIK3, PCDHGC4, PCDHGA1, PCDHGB2, PCDHGA5, PCDHGB4, PCDHGA4, PCDHGB1, PCDHGA7, PCDHGB7, FZD3, ZNF292, PCDHGB5, PCDHGA6, PCDHGB6, UPF1, PPP2R2A, PCGF5, LEMD3, ZNF384, ENTPD1, PAPOLG, ARPP19, GPAT4,
SPRY2, RIMKLA, HLTF, CD8B, AP3M1, RNF13, SAMD4A, IGF2, MYT1L, LINC01465, GNG12, GPR180, RAB14, KIF3B, SESTD1, STXBP5L, NBEA, GPR85, GNAI3, AHCYL2, HNRNPU, FBXO33, TLCD2, CSMD2, R3HDM2,
ZFP91, TGIF2, NCALD, CIT, BAD, GRSF1, TMEM178B, SSBP2, SNPH, GIGYF2, TLN2, PRR3, GOLPH3, MR1, MAPT, MAPK1, CXCL9, GCNT1, MYORG, RHOQ, ATF7, MOB1B, SLC8A1, PURB, YPEL2,
TCF7L2, DPYSL3, FAIM2, BPNT2, TENT4B, AREL1, CSNK1A1, SLC13A5, NCKAP5L, CAMK2D, ZSCAN29, ANKRD28, DCLK1, NCS1, UBR1, CACNG7, ADGRB2, SLC31A1, SYNE4, ZNF618, GNL1, RNF125, TENM1, HUWE1, MARK2,
MCTS1, PLAGL2, MYADM, GAREM1, SCN2A, STAMBP, TAL1, WSCD1, ZNF704, SPTBN1, NFAT5, PBX2, RORA, SCN1A, BTRC, CELSR3, DSEL, USF3, RBM14, ENAH, ATP2B4, MNT, NRIP1, SAP30L, NSD1,
SOCS7, JADE1, EPG5, LARP4, PTPRB, IRF4, PLEKHA6, PCNX1, BBC3, KPNA1, ATP13A3, FBXW2, SEC14L2, BCL9L, XRN1, RBM33, LARP1, STX3, KIAA1549L, SLC7A14, SPRY3

Gene list: hsa-miR-4426
Link: http://www.targetscan.org/cgi-bin/targetscan/vert_70/targetscan.cgi?mirg=hsa-miR-4426
